Organism: Rattus norvegicus
Source: Rat Genome Database disease ontology annotations
Evidence codes: ISO sequence orthology

Genes annotated directly (2):
- Adamtsl2 (ADAMTS-like 2): ISO from OMIA PMID:20862248
- Tnrc6b (trinucleotide repeat containing adaptor 6B): ISO from OMIM; ISO from ClinVar PMID:25284784

Disease: GLOBAL DEVELOPMENTAL DELAY WITH SPEECH AND BEHAVIORAL ABNORMALITIES
This is a disease characterized by developmental delay apparent from infancy or early childhood. Affected individuals have mildly delayed fine and motor skills with walking by 3 years of age, mildly impaired intellectual development, speech and language delay, and variable behavioral abnormalities, mostly autism and ADHD.
Identifier: DOID:9004585
Synonyms: GDSBA
Parent terms: is a Developmental Disabilities; is a speech disorder
